CCDC69
Homo sapiens, miEAA, miRTarBase mature

microRNAs (35):
- hsa-miR-939-3p
- hsa-miR-23b-5p
- hsa-miR-23a-5p
- hsa-miR-6829-3p
- hsa-miR-3152-3p
- hsa-miR-1228-3p
- hsa-miR-640
- hsa-miR-6848-3p
- hsa-miR-6783-3p
- hsa-miR-575
- hsa-miR-6858-3p
- hsa-miR-1343-3p
- hsa-miR-6742-3p
- hsa-miR-1281
- hsa-miR-4676-5p
- hsa-miR-1304-3p
- hsa-miR-4284
- hsa-miR-377-3p
- hsa-miR-24-3p
- hsa-miR-892a
- hsa-miR-4713-5p
- hsa-miR-8057
- hsa-miR-6890-3p
- hsa-miR-2392
- hsa-miR-6791-3p
- hsa-miR-8070
- hsa-miR-2116-3p
- hsa-miR-1193
- hsa-miR-6852-5p
- hsa-miR-2276-3p
- hsa-miR-335-5p
- hsa-miR-6843-3p
- hsa-miR-660-3p
- hsa-miR-4485-5p
- hsa-miR-4662a-5p
